# TG(20:4(5Z,8Z,11Z,14Z)/22:5(7Z,10Z,13Z,16Z,19Z)/22:4(7Z,10Z,13Z,16Z))

Organism: Homo sapiens
Source: Harmonizome dataset HMDB Metabolites of Enzymes
Set type: metabolite
Association: protein-metabolite associations by manual literature curation
Measurement: association by literature curation

Genes (34):
APOA1, APOA4, APOA5, APOB, APOC3, APOE, CD36, CEL, CES1, CETP, CPT1A, CPT1B, CPT2, DGAT1, DGAT2, LIPA, LIPC, LIPE, LIPF, LIPG, LPL, MGLL, MOGAT1, MOGAT2, MOGAT3,
MTTP, P4HB, PLB1, PNLIP, PNLIPRP1, PNLIPRP2, PNPLA3, PNPLA4, SLC27A1

Link: http://www.hmdb.ca/metabolites/HMDB54311
